# regulation of transcription by glucose (GO:0046015)

Organism: Rattus norvegicus
Source: miEAA, GO Annotations indirect mature

microRNAs (6):
- rno-miR-200a-3p
- rno-miR-93-5p
- rno-miR-140-5p
- rno-miR-9a-5p
- rno-miR-138-5p
- rno-miR-34a-5p
